eye photoreceptor cell differentiation
Homo sapiens, Harmonizome dataset GO Biological Process Annotations 2023

The process in which a relatively unspecialized cell acquires the specialized features of a photoreceptor cell, as found in the eye, the primary visual organ of most organisms. (Gene Ontology, GO_0001754)

Link: http://amigo.geneontology.org/amigo/term/GO_0001754
Set type: biological process
Association: gene-biological process associations from curated gene annotations
Measurement: association by literature curation

Genes (13):
SDK2, NKD1, TULP1, PROM1, TH, CEP290, DZANK1, STAT3, VEGFA, RORB, MYO7A, DSCAM, AGTPBP1
